RAC1 PAK1 p38 MMP2 pathway
Homo sapiens, Harmonizome dataset WikiPathways Pathways 2024

Link: https://www.wikipathways.org/pathways/WP3303.html
Set type: pathway
Association: protein-pathway associations from curated pathways
Measurement: association by literature curation

Genes (68):
EIF4EBP1, NRAS, TNIP1, RS1, GRB2, STMN1, DOK2, MAPK9, ITGB1, TNIP3, IKBKG, PTK2, MAPK8, MAPK11, STAT5B, PXN, RELA, PTPN11, CRK, NFKBIA, CASP7, YAP1, ANGPTL1, TP53, BIRC5,
TEK, RASA1, ANGPT1, GRB7, PIK3CA, CASP9, MYC, MAPK14, NFKB1, MAPK13, NOS1, STAT5A, KRAS, PAK1, RAC1, ANGPT2, AKT1, FOXO1, NOS2, CTNNB1, NCK1, SRC, ERBB2, ANGPT4, GRB14,
STAT3, FN1, RAD51, SOS1, MMP2, TNIP2, BAD, IKBKB, HRAS, MAPK1, CHUK, MAPK12, EGFR, BAX, MAPK3, TIE1, MSH2, PIK3R1
